Set: leucine transport
Species: Homo sapiens
Database: Harmonizome dataset GO Biological Process Annotations 2023
Description: The directed movement of leucine, 2-amino-4-methylpentanoic acid, into, out of or within a cell, or between cells, by means of some agent such as a transporter or pore. (Gene Ontology, GO_0015820)
Link: http://amigo.geneontology.org/amigo/term/GO_0015820
Set type: biological process
Association: gene-biological process associations from curated gene annotations
Measurement: association by literature curation

Genes (10):
LLGL2 SLC3A2 SLC43A1 SLC43A2 SLC6A15 SLC6A17 SLC7A5 SLC7A6 SLC7A7 SLC7A8
